Polycystic Kidney Autosomal Recessive
Homo sapiens, miEAA, miRWalk Diseases mature

microRNAs (1):
- hsa-miR-15a-5p
